Transcription factor: ZBED2 (zinc finger BED-type containing 2)
Species: Homo sapiens
Database: ChEA3 tissue library, innate immunity
Content: genes co-expressed with the factor in samples of this tissue

Co-expressed genes (300):
TRAT1, TRBJ1-3, TRAJ39, SACK1D, RP11-63N3.2, RP11-856M7.8, TRAV34, NDUFA3P2, PRAMEF20, NUTF2P5, TRAJ37, OFD1P5Y, SLC25A39P2, GPR149, SNRPCP19, RP11-777B9.4, GS1-259H13.7, TRBJ1-1, TRAV26-2, APOOP5, RPSAP10, GOLGA2P6, CRIPTOP6, C16orf78, AC005077.8,
CRTAM, AC007790.4, WDR82P1, AC079305.5, CTD-2561J22.1, RP11-1G11.2, AC018463.4, RP11-417N10.5, TIGIT, FAM86KP, ATP5F1CP1, NPM1P19, HERC2P7, NRBF2P5, RPL26P35, YY1P1, TAS2R64P, NR2E3, RP11-571F15.2, SEPTIN14P8, VCAM1, RP11-545M17.3, RP11-305B6.1, RAET1G, TRBJ1-4,
TRBJ1-2, RP11-618P13.1, RP4-778K6.1, EPHA6, RP11-252P18.1, BPIFB9P, GAPDHP24, AC024937.6, TRAV21, GPR19, TRBV7-3, CTD-2218G20.1, AC017083.2, AC092798.2, AC006042.8, BICDL1, GRHL3, MAP2K4P1, TRBJ1-6, CYP2F1, TRGJ1, TRGJ2, APOH, ANO3, TRGV10,
RP4-742C19.12, SEPTIN14P19, RP11-493L12.6, BX255923.2, TRAJ31, RPS26P8, NUCLEOLINP1, MED12L, PRKCQ, GABRR3, RPL7AP34, TNFRSF9, AC092835.2, HNRNPKP3, FOXP3, RP11-114H23.3, POLR3A, RFESD, AC007000.10, EEF1A1P26, RPL23AP24, AC008694.2, PSMC1P11, RP11-317N8.4, RP11-1079J22.1,
APOBEC3G, GNG8, RPL4P1, SPDYE4, MST1L, CTD-2501B8.5, RP3-348I23.3, RP11-69H7.2, RP1-168P16.3, RPS7P11, DUTP6, RP3-467N11.2, BMS1P8, EBLN2, NKG7, NMB, EXOSC10, FAM177B, ASB2, AAGAB, C3orf49, CD96, RP11-646D13.1, KRABD3, URGCP-MRPS24,
AC019050.1, ADRB3, SLC7A5P1, KLRC1, SOX15, TP53AIP1, MEP1B, TRBC1, NPM1P6, CLPS, CLDND1, SEC24B, DRC7, FABP5P1, GPKOW, ICOS, TTC5, CYP2F2P, SLC9A2, MPZL3, TMEM70, GABRR1, PRKCH, TMEM161A, PRPSAP2,
ARRDC5, RP11-477G18.1, DESI2, TBC1D26, NPM1P17, PLPP5, LAT, SUMO4, RP11-621K7.1, TPI1P1, YWHAQP6, GPR171, RP11-327P2.7, RPL12P8, PRSS16, AP000304.12, GARIN2, ZSCAN2, WFDC12, CYCS, ZC4H2, PRF1, MAB21L2, PRSS8, SNRPEP4,
HOXB2, PMS2P5, FAM86EP, AC013264.1, TUBA4A, GGACT, NPM1P24, SLC5A1, XAGE5, RP11-480I12.9, PCDHGA5, SDHAP2, EEF1B2P3, NUFIP1, SPEF2, MON1A, CCDC60, TEX22, RP11-119H12.1, SURF4, HNRNPKP1, SAE1, DDX47, CXCR3, ZNF407,
RPS3AP47, RPL23AP37, FHIP2A, CEP76, CNIH1, RP11-134G8.6, CENPS-CORT, DOLPP1, KARS1P3, JAKMIP1, ZFP3, ZNF287, CXorf65, CCDC142, FAS, SMC1B, KLHL29, AC005251.3, KPNA1, MIS12, TTC32, RAET1K, ITGAL, RPSAP19, AC010886.2,
MCHR2, RP11-193H5.2, EXOSC3P1, AMACR, ESRP1, EIF5AP2, EXOSC3, ACTMAP, TOPORS, AEBP2, SUMO1P3, SH2D1A, COLEC11, POLRMTP1, ZNF816, UBASH3A, RP5-864K19.6, RPL23AP74, CTD-2349B8.1, PAG1, ZDHHC16, RP11-43D4.2, NOS2P3, PPP4R1, CRIPTO3,
RPL4P5, TYW1B, ARMCX6, USP11, PPIAP21, NDE1P2, HSPE1P2, HSPD1P6, THEMIS, NPM1P29, AIRE, CLRN1, SRL, SYN3, ZBTB21, NEURL4, CTC-451P13.1, ITGA4, NACAP8, GOLGA5, VDAC1P2, AAR2, FIGNL1, ULK4, WDR53,
PTBP1, RP11-617J18.1, RP11-124D2.7, TRAF2, TTF2, XCL2, KRT8P46, AMER3, CLEC16A, XXBAC-BCX105D18.9, GLUD1, APOBEC3C, AC079199.2, PPP2R1A, FGD5P1, TBCCD1, RP11-411B10.4, LRRC37A15P, ASMT, GAN, AHI1, IL2RA, RP11-597G23.1, BNIPL, TRAF6
